microRNA set: positive regulation of skeletal muscle tissue regeneration (GO:0043415)
Species: Mus musculus
Database: miEAA, GO Annotations indirect mature

microRNAs (7):
mmu-miR-124-5p, mmu-miR-1298-5p, mmu-miR-182-5p, mmu-miR-344d-3p, mmu-miR-344e-3p, mmu-miR-410-3p, mmu-miR-664-3p
